DrugBank Drug Targets
Organism: Homo sapiens
Source: Harmonizome
Sets of proteins targeted by drugs by manual literature curation

## 5-Phosphoarabinonic Acid
Genes: GPI

## Loracarbef
Genes: SLC15A1, SLC15A2

## 5-methyltetrahydrofolate
A group of heterocyclic compounds based on the 5-methyl-5,6,7,8-tetrahydropteroic acid skeleton conjugated with one or more L-glutamic acid or L-glutamate units. (Chemical Entities of Biological Interest Ontology, CHEBI_20612)
Genes: ABCC2, AMT

## Nicergoline
Genes: ADRA1A

## Filaminast
Genes: PDE4B

## Carboxymethylenecysteine
Genes: GSTP1

## ALKS 27
Genes: CHRM1, CHRM2, CHRM3, CHRM4, CHRM5

## Nadroparin
Genes: FOS, MYC, SELP, SERPINC1

## LY-517717
Genes: F10

## Cloxacillin
A semisynthetic penicillin antibiotic carrying a 3-(2-chlorophenyl)-5-methylisoxazole-4-carboxamido group at position 6. (Chemical Entities of Biological Interest Ontology, CHEBI_49566)
Genes: ALB, SLC15A1, SLC15A2, SLC22A6

## 4-Iodopyrazole
An organoiodine compound that has formula C3H3IN2. (Chemical Entities of Biological Interest Ontology, CHEBI_45260)
Genes: ADH1A, ADH1B, ADH1C

## Heparin Disaccharide I-S
Genes: CCL5

## Ramipril
A dipeptide that is the prodrug for ramiprilat, the active metabolite obtained by hydrolysis of the ethyl ester group. An angiotensin-converting enzyme (ACE) inhibitor, used to treat high blood pressure and congestive heart failure. (Chemical Entities of Biological Interest Ontology, CHEBI_8774)
Genes: ACE, BCHE, SLC15A1, SLC15A2

## Cefuroxime
A 3-(carbamoyloxymethyl)cephalosporin compound having a 7-(2Z)-2-(furan-2-yl)-2-(methoxyimino)acetamido side chain. (Chemical Entities of Biological Interest Ontology, CHEBI_3515)
Genes: SLC15A1, SLC15A2

## Hypoxanthine
A purine nucleobase that consists of purine bearing an oxo substituent at position 6. (Chemical Entities of Biological Interest Ontology, CHEBI_17368)
Genes: PNP

## 5'-Deoxy-5'-Methylthioadenosine
Genes: MTAP

## Trabectedin
A tetrahydroisoquinoline alkaloid obtained from a Caribbean tunicate Ecteinascidia turbinata. Used for the treatment of soft tissue sarcoma and relapsed ovarian cancer. (Chemical Entities of Biological Interest Ontology, CHEBI_84050)
Genes: PTGS1

## 2-Deoxy-2-Aminogalactose
Genes: LGALS7

## HY10275
Genes: HRH1, HTR2A

## Phosphatidyl ethanol
Formula:C7H10O8PR2 (Chemical Entities of Biological Interest Ontology, CHEBI_84672)
Genes: NR5A1

## AP1081
Genes: ESR1

## Trospium
Genes: CHRM1, CYP2D6

## NP-50301
Genes: ESR1

## Atenolol
An ethanolamine compound having a (4-carbamoylmethylphenoxy)methyl group at the 1-position and an N-isopropyl substituent. (Chemical Entities of Biological Interest Ontology, CHEBI_2904)
Genes: ABCB1, ADRB1, ADRB2

## 4-(1H-IMIDAZOL-1-YL)PHENOL
Genes: NOS2

## Antazoline
Genes: HRH1

## Streptozocin
Genes: ABCB1, CYP1A1, CYP1A2, CYP2E1, SLC2A2

## Cevimeline
Genes: CHRM1, CHRM3, CYP2D6, CYP3A4, FMO1

## 5-Phospho-D-Arabinohydroxamic Acid
Genes: GPI

## S-Hexylglutathione
A glutathione derivative that has formula C16H29N3O6S. (Chemical Entities of Biological Interest Ontology, CHEBI_27704)
Genes: GLO1, GSTA1, GSTM4, GSTP1, GSTT2

